Phenotype: decreased circulating glutathione peroxidase activity
Species: Rattus norvegicus
Database: Rat Genome Database, Mammalian Phenotype annotations
Description: reduction in the ability to catalyze the reaction: 2 glutathione + hydrogen peroxide = oxidized glutathione + 2 H2O in the blood
Identifier: MP:0014929
Synonyms: decreased circulating GPX activity; decreased circulating GSH-Px activity; decreased circulating GSHPx activity; decreased circulating non-selenium glutathione peroxidase activity; decreased circulating selenium-glutathione peroxidase activity; reduced circulating glutathione:hydrogen-peroxide oxidoreductase activity
Parent terms: is a decreased glutathione peroxidase activity; is a abnormal circulating glutathione peroxidase activity; is a decreased circulating enzyme/coenzyme activity

Genes whose perturbation gives this phenotype (1):
- Gja8 (gap junction protein, alpha 8): PMID:27871290
